Organism: Homo sapiens
Source: GTRD 20.06 (part 2 of 6)
Method: at least one ChIP-seq meta-cluster of the factor in the promoter, -1000 to +100 bp from the transcription start site

Bound genes, continued:
CFAP58-DT, CFAP61, CFAP65-AS1, CFAP68, CFAP69, CFAP74, CFAP77, CFAP90, CFAP91, CFAP96, CFAP99, CFB, CFD, CFL1, CFL1P1, CFTR, CGAS, CGB7, CGGBP1, CGN, CH25H, CHAC1, CHAC2, CHAD, CHADL,
CHAF1B, CHAT, CHCHD1, CHCHD10, CHCHD3, CHCHD4, CHCT1, CHD1, CHD1L, CHD2, CHD3, CHD4, CHD5, CHD7, CHD9, CHDH, CHEK1, CHEK2, CHEK2P2, CHERP, CHFR, CHGB, CHIC1, CHID1, CHIT1,
CHKA, CHKB, CHKB-CPT1B, CHKB-DT, CHL1, CHLSN, CHMP1A, CHMP1B, CHMP1B2P, CHMP2A, CHMP2B, CHMP4A, CHMP5, CHMP6, CHMP7, CHN1, CHN2, CHODL, CHP1, CHP2, CHPF, CHPF2, CHPT1, CHRAC1, CHRD,
CHRDL1, CHRDL2, CHRM3, CHRNA3, CHRNA4, CHRNA6, CHRNB1, CHRNB4, CHRND, CHRNE, CHROMR, CHST1, CHST10, CHST12, CHST15, CHST3, CHST5, CHST6, CHST7, CHST8, CHST9, CHSY3, CHTF18, CHTF8, CIAO2B,
CIAO3, CIAPIN1, CIB2, CIBAR2, CIC, CICP28, CIDEA, CIDEB, CIDECP1, CILK1, CILP2, CIMAP1B, CIMAP1D, CIMAP2, CIMIP1, CIMIP2C, CIMIP6, CINP, CIPC, CIRBP, CIRSR, CISD3, CISTR, CIT, CITED1,
CITED2, CITED4, CIZ1, CKAP2, CKAP2-DT, CKAP2L, CKAP5, CKB, CKLF, CKLF-CMTM1, CKM, CKMT2, CKMT2-AS1, CKS2, CLASRP, CLBA1, CLCN2, CLCN3, CLCN4, CLCN5, CLCN6, CLCN7, CLCNKA, CLCNKB, CLDN10,
CLDN14, CLDN15, CLDN16, CLDN18, CLDN19, CLDN5, CLDN6, CLDN7, CLDND2, CLEC16A, CLEC18B, CLEC1A, CLEC20A, CLEC2L, CLEC4C, CLEC4OP, CLEC9A, CLHC1, CLIC1, CLIC3, CLIC5, CLIC6, CLIP1, CLIP2, CLIP3,
CLK1, CLK3, CLK4, CLMB, CLMN, CLMP, CLN6, CLN8, CLN8-AS1, CLOCK, CLPB, CLPP, CLPSL1, CLPSL2, CLPTM1, CLPTM1L, CLPX, CLSTN1, CLSTN2, CLSTN3, CLTA, CLTB, CLTC, CLU, CLUH,
CLUHP3, CLVS2, CLXN, CMBL, CMC2, CMC4, CMIP, CMKLR1, CMTM1, CMTM2, CMTM3, CMTM4, CMTM5, CMTM8, CMTR1, CMTR2, CNBD2, CNDP1, CNDP2, CNEP1R1, CNGB1, CNIH2, CNIH3, CNIH3-AS2, CNKSR1,
CNKSR2, CNMD, CNN1, CNN2, CNN2P12, CNN3, CNNM2, CNNM3, CNOT12, CNOT2, CNOT3, CNOT7, CNOT8, CNOT9, CNP, CNPPD1, CNPY2, CNPY4, CNR1, CNRIP1, CNTD1, CNTFR, CNTN2, CNTN4, CNTNAP1,
CNTNAP2, CNTNAP5, CNTNAP5-DT, CNTRL, CNTROB, COA3, COA4, COA5, COA6, COA6-AS1, COA7, COA8, COASY, COBLL1, COCH, COG1, COG2, COG3, COG5, COG8, COL11A1, COL12A1, COL13A1, COL14A1, COL16A1,
COL18A1, COL18A1-AS1, COL18A1-AS2, COL19A1, COL1A1, COL1A2, COL20A1, COL21A1, COL23A1, COL25A1, COL25A1-DT, COL26A1, COL27A1, COL2A1, COL4A1, COL4A2, COL4A3, COL4A4, COL5A1, COL6A1, COL6A2, COL6A4P1, COL7A1, COL8A2, COL9A2,
COL9A3, COLCA1, COLEC11, COLEC12, COLGALT1, COMMD1, COMMD10, COMMD2, COMMD3, COMMD3-BMI1, COMMD4, COMMD5, COMMD6, COMP, COMT, COMTD1, COP1, COPB2-DT, COPE, COPG1, COPS3, COPS5P2, COPS7B, COPS9, COPZ2,
COQ5, COQ6, COQ7, COQ7-DT, COQ8A, COQ8B, COQ9, CORIN, CORO1A, CORO1B, CORO1C, CORO2A, CORO6, CORO7, CORO7-PAM16, COSMOC, COTL1, COX10, COX10-DT, COX14, COX17, COX19, COX4I1, COX4I2, COX5A,
COX5B, COX6A2, COX6B2, COX6C, COX6CP18, COX7A1, COX7A2L, COX7B, COX8C, COX8CP1, COXFA4L3, COXFA4P3, CPA1, CPAMD8, CPB2-AS1, CPD, CPEB1, CPEB1-AS1, CPEB2, CPEB2-DT, CPEB3, CPED1, CPLANE1, CPLX1, CPLX2,
CPLX3, CPM, CPN2, CPNE1, CPNE2, CPNE5, CPNE6, CPNE7, CPNE8, CPQ, CPS1, CPSF1, CPSF2, CPSF3, CPSF4, CPSF4L, CPSF7, CPT1A, CPT1B, CPT1C, CPTP, CPVL, CPXCR1, CR2, CR382287.2,
CR559946.1, CRABP1, CRABP2, CRACD, CRACDL, CRACR2B, CRADD, CRAMP1, CRB2, CRB3, CRB3P1, CREB1, CREB3L1, CREB3L4, CREB5, CREBBP, CREBRF, CREBZF, CREG2, CRELD1, CRELD2, CRHR1, CRHR2, CRIP1, CRIP2,
CRIP3, CRIPT, CRIPTO, CRISP2, CRISPLD2, CRKL, CRLF1, CRLF3, CRMP1, CRNKL1, CROCC, CROCC2, CROCCP2, CROCCP3, CROT, CRPPA, CRTAC1, CRTC1, CRTC2, CRTC3, CRTC3-AS1, CRY1, CRY2, CRYAB, CRYBA2,
CRYBB2, CRYBB2P1, CRYBG1, CRYBG2, CRYGD, CRYGEP, CRYGN, CRYM, CRYZL1, CRYZL2P, CS, CSAG1, CSAG4, CSDC2, CSF2, CSF2RA, CSF2RB, CSF3R, CSGALNACT1, CSGALNACT2, CSK, CSMD2, CSNK1A1, CSNK1A1L, CSNK1A1P1,
CSNK1D, CSNK1E, CSNK1G2, CSNK1G2-AS1, CSNK1G3, CSNK2A1, CSPG4, CSPG4P13, CSPG5, CSRNP2, CSRP1, CSRP1-AS1, CSRP2, CSRP3, CSTF2, CSTF3, CT47C1, CT62, CT66, CT75, CTAG2, CTAGE1, CTAGE10P, CTAGE11P, CTAGE12P,
CTAGE13P, CTAGE14P, CTAGE7P, CTBP1, CTBP2, CTCF, CTCFL, CTDNEP1, CTDP1, CTDP1-DT, CTDSP1, CTDSP2, CTDSPL, CTF1, CTF2P, CTHRC1, CTIF, CTNNA1, CTNNA1-AS1, CTNNA2, CTNND1, CTNND2, CTNS, CTPS1, CTPS2,
CTR9, CTRB1, CTRB2, CTSA, CTSB, CTSC, CTSD, CTSF, CTSH, CTSL, CTSL3P, CTTN, CTTNBP2, CTTNBP2NL, CTU2, CTXN1, CUEDC1, CUEDC2, CUL4A, CUL4B, CUL5, CUL7, CUL9, CUTA, CUTALP,
CUX1, CUX2, CWH43, CXADRP3, CXCL1, CXCL12, CXCL14, CXCL16, CXCL6, CXCR4, CXorf49C, CXorf58, CXorf65, CXXC1, CXXC5, CXXC5-AS1, CYB561, CYB561A3, CYB561D1, CYB561D2, CYB5A, CYB5D1, CYB5D2, CYB5R1, CYB5R2,
CYB5R3, CYB5R4, CYB5R5, CYBA, CYBC1, CYBRD1, CYC1, CYFIP1, CYFIP2, CYGB, CYKILR, CYLD, CYP11A1, CYP11B1, CYP11B2, CYP1A1, CYP1B1, CYP1B1-AS1, CYP21A1P, CYP21A2, CYP24A1, CYP26A1, CYP26B1, CYP26C1, CYP27A1,
CYP27B1, CYP27C1, CYP2A7, CYP2A7P2, CYP2AB1P, CYP2D6, CYP2E1, CYP2F1, CYP2J2, CYP2R1, CYP2S1, CYP2T1P, CYP2T3P, CYP2U1, CYP2U1-AS1, CYP2W1, CYP39A1, CYP46A1, CYP4F11, CYP4F12, CYP4F22, CYP4F3, CYP4F33P, CYP4V2, CYP51A1,
CYP51A1-AS1, CYREN, CYS1, CYSRT1, CYTH1, CYTH2, CYTH3, CYTH4, CYTL1, CYYR1, CZIB, CZIB-DT, D2HGDH, DAB1, DAB2, DAB2IP, DACH2, DACT1, DACT3-AS1, DAGLB, DALRD3, DANCR, DAO, DAP, DAP3,
DAPK1, DAPK3, DARS1-AS1, DAW1, DAZAP1, DAZAP2, DAZL, DBF4, DBF4B, DBH, DBI, DBIL5P, DBN1, DBNDD2, DBNL, DBP, DBR1, DBX2, DCAF1, DCAF11, DCAF12, DCAF12L1, DCAF12L2, DCAF13, DCAF15,
DCAF16, DCAF17, DCAF4, DCAF5, DCAF6, DCAF8, DCAKD, DCBLD1, DCDC2, DCDC2C, DCLK1, DCLK2, DCLK3, DCLRE1A, DCLRE1B, DCLRE1C, DCP1B, DCTD, DCTN1, DCTN3, DCTN5, DCTPP1, DCUN1D2, DCUN1D3, DCUN1D4,
DCUN1D5, DCXR, DCXR-DT, DDA1, DDAH2, DDB1, DDHD1, DDHD1-DT, DDHD2, DDIT4, DDN, DDOST, DDR1, DDX1, DDX11, DDX17, DDX18, DDX18P3, DDX19A, DDX19A-DT, DDX19B, DDX20, DDX21, DDX23, DDX24,
DDX25, DDX31, DDX39A, DDX39B, DDX3X, DDX4, DDX41, DDX42, DDX43, DDX43P3, DDX46, DDX49, DDX5, DDX51, DDX54, DDX55, DDX56, DDX59, DDX6, DDX60L, DEAF1, DECR1, DECR2, DEDD2, DEF8,
DEGS1, DEK, DELE1, DENND1B, DENND1C, DENND2A, DENND2B, DENND2D, DENND3, DENND3-AS1, DENND4B, DENND5A, DENND5B, DENND5B-AS1, DENND6B, DENR, DEPDC1B, DEPDC7, DERA, DERL1, DERL2, DERL3, DES, DESI1, DESI2,
DEUP1, DFFB, DFFBP1, DGAT1, DGAT2, DGAT2-DT, DGCR2, DGCR6L, DGCR8, DGKA, DGKD, DGKE, DGKG, DGKI, DGKK, DGKQ, DGKZ, DGLUCY, DHCR24, DHCR7, DHCR7-DT, DHDDS, DHDH, DHFR, DHODH,
DHPS, DHRS1, DHRS12, DHRS13, DHRS2, DHRS3, DHRS4, DHRS4-AS1, DHRS4L2, DHRS7, DHTKD1, DHX15, DHX29, DHX30, DHX32, DHX33, DHX34, DHX35, DHX37, DHX40, DHX57, DHX58, DHX9, DIABLO, DIAPH1,
DIAPH2, DICER1, DICER1-AS1, DIO3OS, DIP2A, DIP2B, DIP2C-AS2, DIPK1A, DIPK1B, DIPK2A, DIPK2B, DIRAS1, DIRAS3, DIRC3, DIS3L, DIS3L-AS1, DIS3L2, DISC1, DISC1-IT1, DISP2, DISP3, DIXDC1, DKC1, DKFZP434A062, DKK1,
DKKL1, DLC1, DLD, DLEU2, DLG1, DLG1-AS1, DLG3, DLG4, DLG5, DLGAP1, DLGAP2, DLGAP3, DLGAP4-AS1, DLL1, DLL3, DLL4, DLST, DLX1, DLX2-DT, DLX3, DLX4, DLX6, DMAC2L, DMD, DMGDH,
DMKN, DMP1-AS1, DMPK, DMRT1, DMRT2, DMRTB1, DMRTC2, DMTF1, DMTF1-AS1, DMTN, DMWD, DMXL1, DMXL2, DNA2, DNAAF10, DNAAF19, DNAAF3, DNAAF5, DNAAF8, DNAH1, DNAH10, DNAH11, DNAH14, DNAH17, DNAH2,
DNAH3, DNAH7, DNAH8, DNAI2, DNAI3, DNAI4, DNAI7, DNAJA1, DNAJA2, DNAJA2-DT, DNAJA3, DNAJA4, DNAJA4-DT, DNAJB1, DNAJB11, DNAJB12, DNAJB14, DNAJB2, DNAJB3, DNAJB5, DNAJB6, DNAJB6P1, DNAJB8-AS1, DNAJC10, DNAJC11,
DNAJC13, DNAJC14, DNAJC17, DNAJC18, DNAJC2, DNAJC21, DNAJC22, DNAJC27, DNAJC27-AS1, DNAJC28, DNAJC3-DT, DNAJC30, DNAJC4, DNAJC5G, DNAJC7, DNAJC9, DNAJC9-AS1, DNASE1, DNASE1L1, DNASE1L2, DND1, DNER, DNHD1, DNLZ, DNM1,
DNM1L, DNM2, DNMT1, DNMT3A, DNMT3L, DOC2A, DOC2B, DOCK11, DOCK2, DOCK6, DOCK7, DOCK7-DT, DOCK9, DOHH, DOK1, DOK3, DOK4, DOK7, DOLK, DONSON, DOP1A, DOP1B, DOT1L, DPCD, DPEP1,
DPEP3, DPF1, DPF2, DPF3, DPH1, DPH5, DPH5-DT, DPH7, DPM1, DPP10, DPP10-AS1, DPP3, DPP4, DPP6, DPP7, DPP8, DPP9, DPY19L2, DPY19L2P1, DPY19L2P2, DPY19L2P3, DPY19L2P4, DPY19L2P5, DPY19L3, DPY19L3-DT,
DPYSL2, DPYSL3, DPYSL4, DPYSL5, DR1, DRAM1, DRAM2, DRAP1, DRAXIN, DRC1, DRC10, DRC11, DRC3, DRC4, DRC5, DRC8, DRD1, DRG1, DRG2, DRGX, DSC2, DSC3, DSCAM, DSCR8, DSE,
DSEL-AS1, DSG2, DSN1, DSP-AS1, DST, DSTN, DSTNP2, DSTYK, DTD2, DTNB, DTWD2, DTX1, DTX2, DTX2P1-UPK3BP1-PMS2P11, DTX3L, DTYMK, DUOX1, DUOX2, DUOXA1, DUOXA2, DUS1L, DUS2, DUS3L, DUS4L, DUSP1,
DUSP10, DUSP13B, DUSP14, DUSP15, DUSP18, DUSP2, DUSP26, DUSP28, DUSP3, DUSP6, DUSP8, DUSP9, DUT, DUX4L26, DUX4L47, DVL1, DVL2, DXO, DYDC1, DYDC2, DYM-AS1, DYNC1H1, DYNC1I1, DYNC1I2, DYNC1LI2-DT,
DYNC2I1, DYNC2I2, DYNLL1, DYNLL2-DT, DYNLRB2, DYNLT2, DYNLT3, DYNLT4, DYNLT5, DYRK1A, DYRK1B, DYRK3, DYRK3-AS1, DYRK4, DYSF, DZANK1, DZIP1, DZIP1L, E2F3, E2F4, E2F6, E2F8, E4F1, EARS2, EBF1,
EBF3, EBF4, EBI3, EBLN3P, EBNA1BP2, EBP, EBPL, ECE1, ECE2, ECEL1, ECEL1P2, ECH1, ECHDC1, ECHDC2, ECI1, ECI2, ECI2-DT, ECPAS, ECRG4, ECSIT, ECT2L, EDAR, EDARADD, EDC3, EDC4,
EDEM1, EDEM2, EDIL3, EDIL3-DT, EDN1, EDN2, EDN3, EDRF1, EDRF1-DT, EEF1A1, EEF1A1P23, EEF1A2, EEF1AKMT3, EEF1D, EEF1E1, EEF2, EEF2KMT, EEFSEC, EEIG1, EFCAB12, EFCAB13, EFCAB14, EFCAB5, EFCC1, EFEMP1,
EFEMP2, EFHB, EFHC2, EFHD1, EFL1, EFNA1, EFNA2, EFNA3, EFNA4, EFNA4-EFNA3, EFNA5, EFNB1, EFNB2, EFS, EFTUD2, EGFL7, EGFL8, EGFLAM, EGFLAM-AS4, EGFR, EGLN1, EGLN2, EGLN3, EGR2, EHBP1-AS1,
EHBP1L1, EHD1, EHD2, EHD3, EHHADH, EHMT1, EHMT2, EID1, EIF1, EIF1B, EIF2A, EIF2AK3-DT, EIF2B1, EIF2B2, EIF2B3, EIF2B4, EIF2S3, EIF2S3B, EIF3A, EIF3B, EIF3D, EIF3FP3, EIF3G, EIF3H, EIF3J,
EIF3J-DT, EIF3K, EIF3L, EIF4A1, EIF4A2, EIF4A3, EIF4E1B, EIF4E2, EIF4E3, EIF4EBP3, EIF4ENIF1, EIF4G1, EIF4G2, EIF4H, EIF5, EIF5A, EIF5AP2, EIPR1, ELAC2, ELANE, ELAVL2, ELF1, ELF3, ELF4, ELFN2,
ELK1, ELK1P1, ELK2AP, ELK3, ELK4, ELL, ELL2, ELL3, ELMO1, ELMO3, ELMOD1, ELMOD2, ELN, ELOA, ELOA2, ELOB, ELOBP1, ELOBP4, ELOVL1, ELOVL2-AS1, ELOVL3, ELOVL5, ELP1, ELP2, ELP5,
EMB, EMBP1, EMC1, EMC1-AS1, EMC10, EMC6, EMC8, EMC9, EMD, EME2, EMG1, EMG1-1, EMID1, EMILIN2, EML1, EML2, EML3, EML5, EML6, EMP2, EMP3, EMSY-DT, EMX1, EMX2, EMX2OS,
EN1, ENAH, ENC1, ENDOD1, ENDOV, ENG, ENGASE, ENKD1, ENKUR, ENO1, ENO1-AS1, ENO2, ENO3, ENO4, ENOSF1, ENOX2, ENPP5, ENPP6, ENPP7, ENPP7P10, ENSG00000064489, ENSG00000100101, ENSG00000103472, ENSG00000105793, ENSG00000105889,
ENSG00000106540, ENSG00000111780, ENSG00000111850, ENSG00000112541, ENSG00000115239, ENSG00000120709, ENSG00000122872, ENSG00000123009, ENSG00000124224, ENSG00000124593, ENSG00000125514, ENSG00000128692, ENSG00000130703, ENSG00000131152, ENSG00000132204, ENSG00000137843, ENSG00000139323, ENSG00000140650, ENSG00000141979, ENSG00000142539, ENSG00000144158, ENSG00000144455, ENSG00000144785, ENSG00000145075, ENSG00000145391,
ENSG00000145979, ENSG00000146521, ENSG00000148362, ENSG00000149443, ENSG00000151327, ENSG00000155070, ENSG00000156273, ENSG00000158169, ENSG00000158482, ENSG00000158747, ENSG00000159216, ENSG00000159239, ENSG00000159247, ENSG00000159712, ENSG00000162685, ENSG00000164053, ENSG00000166272, ENSG00000166848, ENSG00000166984, ENSG00000167774, ENSG00000167807, ENSG00000168852, ENSG00000169093, ENSG00000170919, ENSG00000171570,
ENSG00000171714, ENSG00000172186, ENSG00000172971, ENSG00000172974, ENSG00000173366, ENSG00000174028, ENSG00000174678, ENSG00000175170, ENSG00000175730, ENSG00000175741, ENSG00000176007, ENSG00000176043, ENSG00000176124, ENSG00000176378, ENSG00000176700, ENSG00000176933, ENSG00000177173, ENSG00000177418, ENSG00000177776, ENSG00000177855, ENSG00000178082, ENSG00000178130, ENSG00000178146, ENSG00000178636, ENSG00000178836,
ENSG00000179082, ENSG00000179101, ENSG00000179277, ENSG00000179342, ENSG00000180071, ENSG00000180105, ENSG00000180610, ENSG00000180867, ENSG00000181135, ENSG00000181511, ENSG00000182057, ENSG00000182109, ENSG00000182230, ENSG00000182257, ENSG00000182351, ENSG00000182621, ENSG00000182814, ENSG00000183308, ENSG00000183929, ENSG00000184012, ENSG00000184220, ENSG00000184414, ENSG00000184844, ENSG00000185168, ENSG00000185638,
ENSG00000185960, ENSG00000186047, ENSG00000186076, ENSG00000186301, ENSG00000186369, ENSG00000186493, ENSG00000186940, ENSG00000187695, ENSG00000188002, ENSG00000188086, ENSG00000188280, ENSG00000188459, ENSG00000188460, ENSG00000188646, ENSG00000188707, ENSG00000189372, ENSG00000196096, ENSG00000196295, ENSG00000196593, ENSG00000196605, ENSG00000196741, ENSG00000196951, ENSG00000197099, ENSG00000197182, ENSG00000197214,
ENSG00000197536, ENSG00000197582, ENSG00000197744, ENSG00000197912, ENSG00000198134, ENSG00000198211, ENSG00000198454, ENSG00000198526, ENSG00000198788, ENSG00000200084, ENSG00000203321, ENSG00000203397, ENSG00000203441, ENSG00000203497, ENSG00000203546, ENSG00000203616, ENSG00000203706, ENSG00000203804, ENSG00000204003, ENSG00000204031, ENSG00000204053, ENSG00000204121, ENSG00000204194, ENSG00000204352, ENSG00000204429,
ENSG00000204434, ENSG00000204529, ENSG00000204685, ENSG00000204791, ENSG00000204860, ENSG00000204894, ENSG00000204904, ENSG00000205018, ENSG00000205360, ENSG00000205361, ENSG00000205622, ENSG00000205716, ENSG00000205794, ENSG00000205971, ENSG00000206090, ENSG00000206120, ENSG00000206145, ENSG00000206168, ENSG00000206549, ENSG00000211674, ENSG00000212789, ENSG00000212961, ENSG00000213018, ENSG00000213036, ENSG00000213069,
ENSG00000213076, ENSG00000213080, ENSG00000213120, ENSG00000213133, ENSG00000213149, ENSG00000213159, ENSG00000213184, ENSG00000213197, ENSG00000213201, ENSG00000213205, ENSG00000213232, ENSG00000213247, ENSG00000213279, ENSG00000213300, ENSG00000213368, ENSG00000213383, ENSG00000213434, ENSG00000213453, ENSG00000213513, ENSG00000213539, ENSG00000213601, ENSG00000213612, ENSG00000213630, ENSG00000213645, ENSG00000213667,
ENSG00000213683, ENSG00000213697, ENSG00000213724, ENSG00000213763, ENSG00000213770, ENSG00000213790, ENSG00000213866, ENSG00000213904, ENSG00000213926, ENSG00000213946, ENSG00000213999, ENSG00000214018, ENSG00000214045, ENSG00000214077, ENSG00000214132, ENSG00000214190, ENSG00000214210, ENSG00000214265, ENSG00000214322, ENSG00000214330, ENSG00000214347, ENSG00000214369, ENSG00000214455, ENSG00000214525, ENSG00000214546,
ENSG00000214584, ENSG00000214646, ENSG00000214684, ENSG00000214743, ENSG00000214796, ENSG00000214812, ENSG00000214815, ENSG00000214867, ENSG00000214888, ENSG00000214973, ENSG00000215006, ENSG00000215023, ENSG00000215067, ENSG00000215102, ENSG00000215105, ENSG00000215117, ENSG00000215154, ENSG00000215165, ENSG00000215237, ENSG00000215288, ENSG00000215311, ENSG00000215317, ENSG00000215326, ENSG00000215349, ENSG00000215353,
ENSG00000215368, ENSG00000215398, ENSG00000215440, ENSG00000215477, ENSG00000215478, ENSG00000215493, ENSG00000215512, ENSG00000215572, ENSG00000215720, ENSG00000215734, ENSG00000215802, ENSG00000215838, ENSG00000215878, ENSG00000215909, ENSG00000216285, ENSG00000216307, ENSG00000216676, ENSG00000216687, ENSG00000216723, ENSG00000216775, ENSG00000217314, ENSG00000217416, ENSG00000217624, ENSG00000217643, ENSG00000217783,
ENSG00000217801, ENSG00000217805, ENSG00000217950, ENSG00000218027, ENSG00000218175, ENSG00000218226, ENSG00000218350, ENSG00000218418, ENSG00000218586, ENSG00000218672, ENSG00000218676, ENSG00000218772, ENSG00000218868, ENSG00000218976, ENSG00000218980, ENSG00000219186, ENSG00000219294, ENSG00000219314, ENSG00000219507, ENSG00000219553, ENSG00000219565, ENSG00000219681, ENSG00000219682, ENSG00000219700, ENSG00000219881,
ENSG00000219891, ENSG00000219926, ENSG00000220131, ENSG00000220267, ENSG00000220483, ENSG00000220583, ENSG00000220635, ENSG00000220643, ENSG00000220666, ENSG00000220734, ENSG00000220804, ENSG00000220884, ENSG00000220908, ENSG00000221857, ENSG00000221961, ENSG00000221990, ENSG00000222439, ENSG00000223377, ENSG00000223473, ENSG00000223475, ENSG00000223485, ENSG00000223559, ENSG00000223635, ENSG00000223646, ENSG00000223650,
ENSG00000223657, ENSG00000223714, ENSG00000223723, ENSG00000223745, ENSG00000223749, ENSG00000223768, ENSG00000223799, ENSG00000223813, ENSG00000223843, ENSG00000223878, ENSG00000223897, ENSG00000223920, ENSG00000224027, ENSG00000224032, ENSG00000224040, ENSG00000224043, ENSG00000224063, ENSG00000224086, ENSG00000224097, ENSG00000224167, ENSG00000224172, ENSG00000224277, ENSG00000224309, ENSG00000224318, ENSG00000224334,
ENSG00000224337, ENSG00000224341, ENSG00000224361, ENSG00000224365, ENSG00000224418, ENSG00000224441, ENSG00000224448, ENSG00000224458, ENSG00000224466, ENSG00000224476, ENSG00000224505, ENSG00000224540, ENSG00000224555, ENSG00000224604, ENSG00000224616, ENSG00000224620, ENSG00000224647, ENSG00000224653, ENSG00000224656, ENSG00000224677, ENSG00000224688, ENSG00000224713, ENSG00000224723, ENSG00000224728, ENSG00000224806,
ENSG00000224807, ENSG00000224816, ENSG00000224829, ENSG00000224860, ENSG00000224887, ENSG00000224911, ENSG00000224963, ENSG00000224988, ENSG00000225008, ENSG00000225027, ENSG00000225028, ENSG00000225080, ENSG00000225122, ENSG00000225138, ENSG00000225173, ENSG00000225205, ENSG00000225216, ENSG00000225234, ENSG00000225238, ENSG00000225259, ENSG00000225275, ENSG00000225293, ENSG00000225302, ENSG00000225392, ENSG00000225407,
ENSG00000225446, ENSG00000225505, ENSG00000225510, ENSG00000225521, ENSG00000225530, ENSG00000225585, ENSG00000225638, ENSG00000225675, ENSG00000225693, ENSG00000225774, ENSG00000225850, ENSG00000225870, ENSG00000225905, ENSG00000225938, ENSG00000225949, ENSG00000225975, ENSG00000225978, ENSG00000225981, ENSG00000226028, ENSG00000226036, ENSG00000226040, ENSG00000226043, ENSG00000226074, ENSG00000226081, ENSG00000226141,
ENSG00000226200, ENSG00000226226, ENSG00000226330, ENSG00000226355, ENSG00000226386, ENSG00000226400, ENSG00000226415, ENSG00000226419, ENSG00000226425, ENSG00000226427, ENSG00000226435, ENSG00000226478, ENSG00000226507, ENSG00000226510, ENSG00000226549, ENSG00000226553, ENSG00000226557, ENSG00000226565, ENSG00000226641, ENSG00000226644, ENSG00000226659, ENSG00000226666, ENSG00000226745, ENSG00000226747, ENSG00000226766,
ENSG00000226767, ENSG00000226781, ENSG00000226803, ENSG00000226853, ENSG00000226864, ENSG00000226886, ENSG00000226900, ENSG00000226912, ENSG00000226944, ENSG00000226954, ENSG00000226976, ENSG00000226987, ENSG00000227018, ENSG00000227036, ENSG00000227077, ENSG00000227080, ENSG00000227087, ENSG00000227097, ENSG00000227110, ENSG00000227141, ENSG00000227175, ENSG00000227195, ENSG00000227203, ENSG00000227205, ENSG00000227212,
ENSG00000227262, ENSG00000227288, ENSG00000227376, ENSG00000227397, ENSG00000227398, ENSG00000227438, ENSG00000227468, ENSG00000227491, ENSG00000227497, ENSG00000227508, ENSG00000227540, ENSG00000227543, ENSG00000227589, ENSG00000227653, ENSG00000227685, ENSG00000227725, ENSG00000227742, ENSG00000227747, ENSG00000227766, ENSG00000227775, ENSG00000227799, ENSG00000227817, ENSG00000227838, ENSG00000227953, ENSG00000227959,
ENSG00000228015, ENSG00000228043, ENSG00000228055, ENSG00000228078, ENSG00000228125, ENSG00000228146, ENSG00000228158, ENSG00000228175, ENSG00000228184, ENSG00000228201, ENSG00000228218, ENSG00000228252, ENSG00000228259, ENSG00000228265, ENSG00000228274, ENSG00000228283, ENSG00000228305, ENSG00000228323, ENSG00000228327, ENSG00000228430, ENSG00000228466, ENSG00000228477, ENSG00000228492, ENSG00000228532, ENSG00000228572,
ENSG00000228612, ENSG00000228616, ENSG00000228624, ENSG00000228685, ENSG00000228702, ENSG00000228755, ENSG00000228791, ENSG00000228801, ENSG00000228816, ENSG00000228829, ENSG00000228835, ENSG00000228897, ENSG00000228953, ENSG00000228966, ENSG00000228986, ENSG00000228998, ENSG00000229020, ENSG00000229060, ENSG00000229068, ENSG00000229081, ENSG00000229106, ENSG00000229161, ENSG00000229167, ENSG00000229237, ENSG00000229259,
ENSG00000229358, ENSG00000229367, ENSG00000229388, ENSG00000229407, ENSG00000229413, ENSG00000229435, ENSG00000229485, ENSG00000229511, ENSG00000229539, ENSG00000229582, ENSG00000229590, ENSG00000229658, ENSG00000229694, ENSG00000229700, ENSG00000229703, ENSG00000229749, ENSG00000229766, ENSG00000229782, ENSG00000229785, ENSG00000229836, ENSG00000229862, ENSG00000229921, ENSG00000229947, ENSG00000230005, ENSG00000230022,
ENSG00000230039, ENSG00000230046, ENSG00000230056, ENSG00000230061, ENSG00000230079, ENSG00000230084, ENSG00000230091, ENSG00000230097, ENSG00000230098, ENSG00000230104, ENSG00000230105, ENSG00000230138, ENSG00000230142, ENSG00000230146, ENSG00000230157, ENSG00000230185, ENSG00000230187, ENSG00000230204, ENSG00000230216, ENSG00000230227, ENSG00000230273, ENSG00000230289, ENSG00000230311, ENSG00000230337, ENSG00000230409,
ENSG00000230415, ENSG00000230450, ENSG00000230500, ENSG00000230521, ENSG00000230530, ENSG00000230535, ENSG00000230538, ENSG00000230571, ENSG00000230618, ENSG00000230658, ENSG00000230665, ENSG00000230690, ENSG00000230695, ENSG00000230715, ENSG00000230769, ENSG00000230796, ENSG00000230823, ENSG00000230865, ENSG00000230866, ENSG00000230899, ENSG00000230914, ENSG00000230931, ENSG00000230955, ENSG00000230997, ENSG00000231069,
ENSG00000231130, ENSG00000231147, ENSG00000231167, ENSG00000231170, ENSG00000231188, ENSG00000231206, ENSG00000231240, ENSG00000231243, ENSG00000231245, ENSG00000231346, ENSG00000231441, ENSG00000231466, ENSG00000231470, ENSG00000231513, ENSG00000231516, ENSG00000231525, ENSG00000231566, ENSG00000231585, ENSG00000231588, ENSG00000231643, ENSG00000231655, ENSG00000231668, ENSG00000231686, ENSG00000231711, ENSG00000231743,
ENSG00000231827, ENSG00000231856, ENSG00000231920, ENSG00000231937, ENSG00000232057, ENSG00000232097, ENSG00000232098, ENSG00000232104, ENSG00000232115, ENSG00000232121, ENSG00000232161, ENSG00000232185, ENSG00000232203, ENSG00000232230, ENSG00000232259, ENSG00000232265, ENSG00000232273, ENSG00000232298, ENSG00000232332, ENSG00000232352, ENSG00000232380, ENSG00000232389, ENSG00000232487, ENSG00000232494, ENSG00000232503,
ENSG00000232553, ENSG00000232599, ENSG00000232605, ENSG00000232687, ENSG00000232702, ENSG00000232725, ENSG00000232736, ENSG00000232765, ENSG00000232793, ENSG00000232794, ENSG00000232807, ENSG00000232882, ENSG00000232912, ENSG00000233008, ENSG00000233028, ENSG00000233073, ENSG00000233098, ENSG00000233118, ENSG00000233155, ENSG00000233183, ENSG00000233203, ENSG00000233229, ENSG00000233243, ENSG00000233246, ENSG00000233247,
ENSG00000233270, ENSG00000233313, ENSG00000233328, ENSG00000233347, ENSG00000233381, ENSG00000233457, ENSG00000233483, ENSG00000233529, ENSG00000233542, ENSG00000233543, ENSG00000233547, ENSG00000233588, ENSG00000233639, ENSG00000233656, ENSG00000233695, ENSG00000233766, ENSG00000233792, ENSG00000233797, ENSG00000233806, ENSG00000233827, ENSG00000233830, ENSG00000233905, ENSG00000233915, ENSG00000233918, ENSG00000233928,
ENSG00000233937, ENSG00000233962, ENSG00000234008, ENSG00000234025, ENSG00000234026, ENSG00000234043, ENSG00000234062, ENSG00000234233, ENSG00000234259, ENSG00000234267, ENSG00000234297, ENSG00000234350, ENSG00000234352, ENSG00000234355, ENSG00000234367, ENSG00000234402, ENSG00000234476, ENSG00000234494, ENSG00000234509, ENSG00000234515, ENSG00000234534, ENSG00000234535, ENSG00000234570, ENSG00000234575, ENSG00000234607,
ENSG00000234627, ENSG00000234629, ENSG00000234636, ENSG00000234688, ENSG00000234695, ENSG00000234699, ENSG00000234709, ENSG00000234713, ENSG00000234775, ENSG00000234789, ENSG00000234886, ENSG00000234927, ENSG00000234928, ENSG00000235010, ENSG00000235036, ENSG00000235042, ENSG00000235051, ENSG00000235058, ENSG00000235084, ENSG00000235095, ENSG00000235105, ENSG00000235108, ENSG00000235115, ENSG00000235120, ENSG00000235151,
ENSG00000235159, ENSG00000235189, ENSG00000235196, ENSG00000235214, ENSG00000235278, ENSG00000235280, ENSG00000235290, ENSG00000235316, ENSG00000235333, ENSG00000235361, ENSG00000235415, ENSG00000235438, ENSG00000235461, ENSG00000235489, ENSG00000235500, ENSG00000235501, ENSG00000235522, ENSG00000235546, ENSG00000235554, ENSG00000235563, ENSG00000235636, ENSG00000235655, ENSG00000235663, ENSG00000235720, ENSG00000235734,
ENSG00000235790, ENSG00000235816, ENSG00000235857, ENSG00000235861, ENSG00000235876, ENSG00000235910, ENSG00000235924, ENSG00000235944, ENSG00000235955, ENSG00000235994, ENSG00000236008, ENSG00000236017, ENSG00000236021, ENSG00000236080, ENSG00000236107, ENSG00000236153, ENSG00000236200, ENSG00000236269, ENSG00000236278, ENSG00000236333, ENSG00000236355, ENSG00000236380, ENSG00000236382, ENSG00000236437, ENSG00000236440,
ENSG00000236491, ENSG00000236514, ENSG00000236519, ENSG00000236567, ENSG00000236583, ENSG00000236643, ENSG00000236677, ENSG00000236698, ENSG00000236710, ENSG00000236773, ENSG00000236894, ENSG00000236939, ENSG00000236957, ENSG00000237004, ENSG00000237008, ENSG00000237017, ENSG00000237021, ENSG00000237039, ENSG00000237057, ENSG00000237106, ENSG00000237130, ENSG00000237174, ENSG00000237194, ENSG00000237236, ENSG00000237249

Factor: OGG1 (8-oxoguanine DNA glycosylase)
